positive regulation of actin nucleation
Sus scrofa, Gene Ontology annotations

Any process that activates or increases the frequency, rate or extent of actin nucleation, the initial step in the formation of an actin filament in which actin monomers combine to form a new filament.

Identifier: GO:0051127
Synonyms: up regulation of actin nucleation; up-regulation of actin nucleation; upregulation of actin nucleation
Parent terms: is a regulation of actin nucleation; is a positive regulation of cytoskeleton organization; is a positive regulation of supramolecular fiber organization
Regulates: positively regulates actin nucleation
Child terms with annotated genes: positive regulation of Arp2/3 complex-mediated actin nucleation (8)
Aspect: biological process
Evidence codes: IEA electronic annotation

Genes annotated directly (2):
- SCIN (scinderin): involved in, IEA
- WHAMM (WASP homolog associated with actin, golgi membranes and microtubules): involved in, IEA

Further genes annotated to more specific terms (8):
LOC110256054, WASF3, FCHSD2, CYFIP1, BRK1, WASF1, WASF2, NCKAP1
